Organism: Nakaseomyces glabratus CBS 138
Source: Gene Ontology annotations
Aspect: biological process
Evidence codes: IMP mutant phenotype

Genes annotated directly (1):
- ABF1 (DNA-binding protein ABF1): acts upstream of or within, IMP PMID:39360930

GO term: adhesion of symbiont to host epithelial cell
The attachment of a symbiont to a host epithelial cell via adhesion molecules, general stickiness etc., either directly or indirectly.
Identifier: GO:0044651
Parent terms: is a adhesion of symbiont to host cell
